microRNA set: SHROOM2
Species: Homo sapiens
Database: miEAA, miRTarBase mature

microRNAs (12):
hsa-miR-1910-3p, hsa-miR-1972, hsa-miR-218-5p, hsa-miR-2682-5p, hsa-miR-296-3p, hsa-miR-34b-5p, hsa-miR-449c-5p, hsa-miR-4717-5p, hsa-miR-6511a-5p, hsa-miR-6808-5p, hsa-miR-6893-5p, hsa-miR-940
